GO term: AIM2 inflammasome complex
Species: Xenopus tropicalis
Database: Gene Ontology annotations
Description: An inflammasome complex that consists of AIM2, ASC, and caspase-1. AIM2 is a member of the HN-200 protein family that appears to be the sensor of cytosolic double-stranded DNA.
Identifier: GO:0097169
Parent terms: is a canonical inflammasome complex
Aspect: cellular component
Evidence codes: IBA biological aspect of ancestor

Genes annotated directly (1):
- casp1 (caspase 1): part of, IBA
